Organism: Homo sapiens
Source: HGNC gene groups

Members (4):
- RRAGC (Ras related GTP binding C)
- RRAGD (Ras related GTP binding D)
- RRAGA (Ras related GTP binding A)
- RRAGB (Ras related GTP binding B)

Gene group: Ras related GTP binding proteins (RRAG)
References: PMID:11073942, PMID:27580159.
Identifier: HGNC group 1984
Parent terms: subgroup of Ras small GTPase superfamily
